Organism: Homo sapiens
Source: Enrichr library Enrichr Libraries Most Popular Genes
Set type: genes that appear most often in gene set libraries or data types
Resource: http://amp.pharm.mssm.edu/Enrichr

Genes (100):
HSPD1, HNRNPA1, EEF2, ACTB, MT-CO1, RPL6, RPS24, PFN1, ACTG1, RPL13, TPT1, PKM, CANX, RPL18A, PABPC1, EIF4A1, FLNA, ALDOA, EEF1A1, EIF4G2, MT-ND4, RACK1, RPS27A, ATP1A1, RPLP0,
NPM1, EEF1G, CALR, EIF4B, ATP5F1B, FTH1, HSP90AA1, RPS17, RPS3, RPS18, EIF4G1, DYNC1H1, YBX1, RPS14, PPIA, MT-ND5, GNAS, NUCLEOLIN, UBB, MT-ATP6, RPL10, DDX3X, ENO1, MT-ND2, RPSA,
RPL7A, HNRNPK, HNRNPA2B1, SRRM2, P4HB, PSAP, HSPA5, RPS4X, RPL32, RPS11, CFL1, ATP5F1A, RPS2, HNRNPU, MYH9, TUBA1B, FASN, YWHAE, AHNAK, RPL7, TMSB4X, UBC, PGK1, EIF4A2, PTMA,
HSP90B1, RPL3, YWHAZ, MT-CO2, TPI1, H3-3B, CALM1, MT-CO3, RPL17, RPL41, DDX5, HSPA8, MT-ND6, RPL13A, MT-ND1, RPS8, RPL4, RPLP1, LDHA, RPS6, RPL8, CLTC, GAPDH, RPL19, HSP90AB1

Gene set: RNA-Seq Disease Gene and Drug Signatures from GEO
